Organism: Mus musculus
Source: miEAA, miRTarBase mature

microRNAs (7):
mmu-miR-344e-3p, mmu-miR-369-3p, mmu-miR-374b-5p, mmu-miR-692, mmu-miR-3104-3p, mmu-miR-344d-3p, mmu-miR-410-3p

microRNA set: Ppp6r1
